Organism: Homo sapiens
Source: Enrichr library Jensen DISEASES
Set type: genes associated with a disease
Resource: http://diseases.jensenlab.org/

Genes (14):
IGF2, AGGF1, SALL3, AKT3, PDCD10, GLMN, BLOC1S2, CCM2, RASA1, SYNGAP1, ING5, KRIT1, PIK3CA, MYZAP

Set: Klippel-Trenaunay syndrome
